Casein kinase II (CSNK2)
Therapeutic Target Database, clinical trial target



Drugs by highest clinical status
Phase 3: CIGB-300 (modulator)
Phase 2: CX-4945 (modulator)
Investigative: Tetrabromocinnamic acid (inhibitor)
